# normal rate of microtubule depolymerization during vegetative growth

Organism: Schizosaccharomyces pombe
Source: PomBase single-locus phenotype annotations

A cellular process phenotype observed in the vegetative growth phase of the life cycle in which the rate, or speed, of microtubule depolymerization, i.e. the removal of tubulin dimers from a microtubule, is normal (i.e. indistinguishable from wild type).

Genes whose perturbation gives this phenotype (3):
- amo1 (nuclear rim protein Amo1): amo1delta (deletion, microscopy) PMID:15797925
- for3 (formin For3): for3delta (deletion, cell growth assay) PMID:11696322
- peg1 (CLASP family microtubule-associated protein): cls1-36 (unknown, Not assayed or wild type, microscopy) PMID:26443240

Identifier: FYPO:0003193
Synonyms: normal microtubule depolymerization rate; normal rate of microtubule depolymerisation; normal rate of microtubule depolymerisation during vegetative growth
Parent terms: is a normal microtubule cytoskeleton organization during vegetative growth
